Organism: Homo sapiens
Source: Enrichr library Cancer Cell Line Encyclopedia
Set type: genes highly expressed in a cancer cell line relative to other lines
Resource: https://portals.broadinstitute.org/ccle/home

Genes (141):
- ACOX1 (acyl-CoA oxidase 1)
- AKAP5 (A-kinase anchoring protein 5)
- AOC1 (amine oxidase copper containing 1)
- ATXN7L1 (ataxin 7 like 1)
- AXDND1 (axonemal dynein light chain domain containing 1)
- BCL2L14 (BCL2 like 14)
- BCL2L15 (BCL2 like 15)
- C2CD4A (C2 calcium dependent domain containing 4A)
- C3orf85 (chromosome 3 open reading frame 85)
- CA13 (carbonic anhydrase 13)
- CABIN1 (calcineurin binding protein 1)
- CAPN8 (calpain 8)
- CAPN9 (calpain 9)
- CATSPERB (catsper channel auxiliary subunit beta)
- CBLN4 (cerebellin 4 precursor)
- CCDC146 (coiled-coil domain containing 146)
- CCDC190 (coiled-coil domain containing 190)
- CCL26 (C-C motif chemokine ligand 26)
- CD300LD-AS1 (CD300LD antisense RNA 1)
- CDH17 (cadherin 17)
- CDX1 (caudal type homeobox 1)
- CDX2 (caudal type homeobox 2)
- CEACAM1 (CEA cell adhesion molecule 1)
- CEACAM5 (CEA cell adhesion molecule 5)
- CIMIP2C (ciliary microtubule inner protein 2C)
- CLDN18 (claudin 18)
- CLOCK (clock circadian regulator)
- CNGA1 (cyclic nucleotide gated channel subunit alpha 1)
- CNNM4 (cyclin and CBS domain divalent metal cation transport mediator 4)
- CREG2 (cellular repressor of E1A stimulated genes 2)
- CST1 (cystatin SN)
- CTSE (cathepsin E)
- CXCL3 (C-X-C motif chemokine ligand 3)
- CYP3A5 (cytochrome P450 family 3 subfamily A member 5)
- DLEC1 (DLEC1 cilia and flagella associated protein)
- DRD1 (dopamine receptor D1)
- DUSP18 (dual specificity phosphatase 18)
- ENGASE (endo-beta-N-acetylglucosaminidase)
- EPS8L3 (EPS8 signaling adaptor L3)
- ERN2 (endoplasmic reticulum to nucleus signaling 2)
- FBXO34 (F-box protein 34)
- FBXW4P1 (F-box and WD repeat domain containing 4 pseudogene 1)
- FER1L4 (fer-1 like family member 4 (pseudogene))
- FFAR4 (free fatty acid receptor 4)
- FLJ41484
- FSIP2 (fibrous sheath interacting protein 2)
- GBP6 (guanylate binding protein family member 6)
- GDPD3 (glycerophosphodiester phosphodiesterase domain containing 3)
- GUCY2C (guanylate cyclase 2C)
- HEPH (hephaestin)
- HMGCS2 (3-hydroxy-3-methylglutaryl-CoA synthase 2)
- HS3ST5 (heparan sulfate-glucosamine 3-sulfotransferase 5)
- HYAL4 (hyaluronidase 4)
- IFNE (interferon epsilon)
- IGFL2 (IGF like family member 2)
- IL1RN (interleukin 1 receptor antagonist)
- IL20RA (interleukin 20 receptor subunit alpha)
- IL33 (interleukin 33)
- INSC (INSC spindle orientation adaptor protein)
- ISX (intestine specific homeobox)
- IYD (iodotyrosine deiodinase)
- KCNE3 (potassium voltage-gated channel subfamily E regulatory subunit 3)
- KCNJ2-AS1 (KCNJ2 antisense RNA 1)
- KCNK10 (potassium two pore domain channel subfamily K member 10)
- KDM7A (lysine demethylase 7A)
- KLHL3 (kelch like family member 3)
- KLK10 (kallikrein related peptidase 10)
- KLK7 (kallikrein related peptidase 7)
- KRT12 (keratin 12)
- KRT20 (keratin 20)
- LEPROTL1 (leptin receptor overlapping transcript like 1)
- LGALS4 (galectin 4)
- LGR6 (leucine rich repeat containing G protein-coupled receptor 6)
- LOC100128750
- LOC100128893
- LOC100132234
- LOC100134229
- LOC100190938
- LOC100289255
- LOC100505592
- LOC100506075
- LOC100506914
- LOC100507332
- LOC100652768 (uncharacterized LOC100652768)
- LOC145474 (uncharacterized LOC145474)
- LOC255411
- LOC285286
- LRATD1 (LRAT domain containing 1)
- LRP2 (LDL receptor related protein 2)
- LRRC66 (leucine rich repeat containing 66)
- MRPS35 (mitochondrial ribosomal protein S35)
- MUC12 (mucin 12, cell surface associated)
- MUC3A (mucin 3A, cell surface associated)
- MUC5AC (mucin 5AC, oligomeric mucus/gel-forming)
- MYO15B (myosin XVB)
- NAA30 (N-alpha-acetyltransferase 30, NatC catalytic subunit)
- NOX1 (NADPH oxidase 1)
- NTRK2 (neurotrophic receptor tyrosine kinase 2)
- OXGR1 (oxoglutarate receptor 1)
- PDIA4 (protein disulfide isomerase family A member 4)
- PF4 (platelet factor 4)
- PHGR1 (proline, histidine and glycine rich 1)
- PLA2G10 (phospholipase A2 group X)
- PLA2G2A (phospholipase A2 group IIA)
- PLEKHS1 (pleckstrin homology domain containing S1)
- PPP1R1B (protein phosphatase 1 regulatory inhibitor subunit 1B)
- PSTPIP2 (proline-serine-threonine phosphatase interacting protein 2)
- PTGER2 (prostaglandin E receptor 2)
- RAB3C (RAB3C, member RAS oncogene family)
- RAPGEFL1 (Rap guanine nucleotide exchange factor like 1)
- REG4 (regenerating family member 4)
- RETNLB (resistin like beta)
- SACK1E (scaffolding CK1 anchoring protein E)
- SEMG1 (semenogelin 1)
- SLC22A3 (solute carrier family 22 member 3)
- SLC26A9 (solute carrier family 26 member 9)
- SLC2A12 (solute carrier family 2 member 12)
- SMAD2 (SMAD family member 2)
- SMCHD1 (structural maintenance of chromosomes flexible hinge domain containing 1)
- SNRPD3 (small nuclear ribonucleoprotein D3 polypeptide)
- SNX32 (sorting nexin 32)
- SPATA12 (spermatogenesis associated 12)
- SPINK4 (serine peptidase inhibitor Kazal type 4)
- SRGAP3 (SLIT-ROBO Rho GTPase activating protein 3)
- SULT1B1 (sulfotransferase family 1B member 1)
- SYNPR (synaptoporin)
- TBXAS1 (thromboxane A synthase 1)
- TCN1 (transcobalamin 1)
- TENT5D (terminal nucleotidyltransferase 5D)
- TFF1 (trefoil factor 1)
- TFF3 (trefoil factor 3)
- TPRXL (tetrapeptide repeat homeobox like (pseudogene))
- TRIM31 (tripartite motif containing 31)
- TTPA (alpha tocopherol transfer protein)
- TTTY14 (testis expressed transcript, Y-linked 14)
- UGT1A8 (UDP glucuronosyltransferase family 1 member A8)
- VILL (villin like)
- WIF1 (Wnt inhibitory factor 1)
- WNT11 (Wnt family member 11)
- ZBTB7C (zinc finger and BTB domain containing 7C)
- ZNF503-AS1 (ZNF503 antisense RNA 1)

Gene set: SKCO1 LARGE INTESTINE
